PC(22:5(7Z,10Z,13Z,16Z,19Z)/18:4(6Z,9Z,12Z,15Z))
Homo sapiens, Harmonizome dataset HMDB Metabolites of Enzymes

Link: http://www.hmdb.ca/metabolites/HMDB08700
Set type: metabolite
Association: protein-metabolite associations by manual literature curation
Measurement: association by literature curation

Genes (77):
ATP8A1, ARFGAP1, ATP9A, LPCAT1, LPCAT2, PEMT, PLSCR2, PLD2, PLA2G10, PITPNB, PLSCR3, LRAT, PLSCR1, ATP8A2, PITPNM1, CHPT1, ATP11B, LCAT, PLA2G12A, PLA2G2A, PLA2G4B, LYPLA1, PLA2G2C, CEPT1, PLA2G6,
BDH1, PLA2G5, PITPNA, ATP8B3, ABCB4, ATP10B, PITPNM3, CLC, ATP11A, PTDSS1, PLCD3, ATP10A, PLA2G2D, APOA5, ATP10D, PLA2G1B, SGMS1, PCYT1A, PLSCR5, ATP11C, SCGB1A1, PLA2G4D, PEBP1, PLA2G12B, PLB1,
LYPLA2, PEBP4, PLA2G2E, PCYT1B, PLD6, PLA2G4C, ATP8B2, SGMS2, PCTP, PLSCR4, PLA2G3, PLD3, LPCAT3, PLA2G4F, PLTP, ATP8B4, PLA2G4A, ATP8B1, PNPLA6, PLD1, PITPNM2, PLA2G15, PLD4, PLA2G4E, MOGAT2,
PLA2G2F, CHKA
